Relations of Homo sapiens IGF2BP2 in curated interaction databases, through Pathway Commons

IGF2BP2 interacts with AATF (BioGRID) [PMID 31363146]; ACE2 (BioGRID) [PMID 36057605]; AGL (BioGRID) [PMID 35831314]; AGO1 (BioGRID) [PMID 29395067]; AGO2 (BioGRID) [PMID 29395067]; AHCY (IntAct) [PMID 28877994]; AKAP1 (BioGRID) [PMID 34079125]; ALG13 (BioGRID) [PMID 29395067]; ANKHD1 (BioGRID) [PMID 29395067]; ANLN (BioGRID) [PMID 31586073]; APOBEC3D (BioGRID) [PMID 33961781]; ARAF (BioGRID) [PMID 29777862]; ARRB1 (IntAct/BioGRID) [PMID 17620599]; ATXN2 (BioGRID) [PMID 29395067]; BAP1 (BioGRID) [PMID 35446349]; BMI1 (IntAct/BioGRID) [PMID 34316702]; BRD1 (BioGRID) [PMID 31753913]; BRD7 (BioGRID) [PMID 30940648]; BTF3 (BioGRID) [PMID 33644029]; BTRC (BioGRID) [PMID 36199071]; C8orf82 (BioGRID) [PMID 32877691]; CAND1 (IntAct/BioGRID) [PMID 21145461]; CAPRIN1 (BioGRID) [PMID 29395067]; CBX6 (IntAct/BioGRID) [PMID 21282530, 33961781]; CBX8 (IntAct/BioGRID) [PMID 21282530].
IGF2BP2 interacts with CCDC8 (BioGRID) [PMID 24711643]; CCP110 (IntAct/BioGRID) [PMID 26638075, 35709258]; CDC14A (IntAct/BioGRID) [PMID 27880917]; CDC7 (IntAct/BioGRID) [PMID 32707033]; CDK9 (BioGRID) [PMID 17643375]; CELF1 (BioGRID) [PMID 29395067]; CELF2 (BioGRID) [PMID 29395067]; CEP135 (IntAct) [PMID 35709258]; CEP152 (IntAct) [PMID 35709258]; CEP170 (IntAct) [PMID 35709258]; CEP192 (IntAct) [PMID 35709258]; CEP63 (IntAct) [PMID 35709258]; CFTR (IntAct/BioGRID) [PMID 26618866, 29924966, 36012204]; CHD3 (BioGRID) [PMID 28977666]; CIAO1 (IntAct/BioGRID) [PMID 24981860]; CIT (BioGRID) [PMID 31586073]; CLEC14A (BioGRID) [PMID 23979707]; CLEC4D (BioGRID) [PMID 34709727]; CLTA (BioGRID) [PMID 35271311]; CMTR1 (BioGRID) [PMID 30320910]; CNBP (IntAct) [PMID 17353931]; CNTRL (IntAct/BioGRID) [PMID 26638075]; COX8A (BioGRID) [PMID 34079125]; CPEB1 (IntAct/BioGRID) [PMID 35140242]; CPEB4 (BioGRID) [PMID 29395067].
IGF2BP2 interacts with CSDE1 (BioGRID) [PMID 29395067]; CTTN (IntAct) [PMID 28877994]; CUL3 (IntAct/BioGRID) [PMID 21145461]; CYLD (BioGRID) [PMID 27591049]; DAP3 (BioGRID) [PMID 29395067]; DAZL (BioGRID) [PMID 29395067]; DCAF4 (BioGRID) [PMID 37689310]; DCTN1 (IntAct/BioGRID) [PMID 26638075]; DDRGK1 (BioGRID) [PMID 32807901]; DDX1 (BioGRID) [PMID 29395067, 35831314]; DDX21 (BioGRID) [PMID 35271311]; DDX3X (BioGRID) [PMID 29395067]; DDX6 (BioGRID) [PMID 29395067]; DHX57 (BioGRID) [PMID 29395067]; DHX9 (BioGRID) [PMID 35271311]; DICER1 (IntAct) [PMID 21858095]; DISC1 (IntAct) [PMID 31413325]; DOT1L (BioGRID) [PMID 35850772]; DUSP1 (IntAct/BioGRID) [PMID 31980649]; DUSP14 (BioGRID) [PMID 28675297]; DYRK2 (IntAct) [PMID 32707033]; E2F1 (IntAct) [PMID 34591642]; ECT2 (BioGRID) [PMID 31586073]; EIF2AK2 (IntAct/BioGRID) [PMID 23455922]; EIF4ENIF1 (BioGRID) [PMID 29395067].
IGF2BP2 interacts with ELAVL1 (BioGRID) [PMID 19322201, 29395067]; ELAVL2 (IntAct/BioGRID) [PMID 28514442, 29395067, 33961781]; EPHA1 (IntAct/BioGRID) [PMID 35384245]; FAM120A (BioGRID) [PMID 29395067, 33961781]; FAM120C (BioGRID) [PMID 29395067]; FBF1 (IntAct/BioGRID) [PMID 26638075]; FBL (IntAct/BioGRID) [PMID 29568061, 34079125]; FBXW7 (BioGRID) [PMID 33658012]; FMR1 (BioGRID) [PMID 29395067]; FN1 (BioGRID) [PMID 19738201]; FUBP3 (BioGRID) [PMID 29395067]; FZR1 (BioGRID) [PMID 33306668]; G3BP1 (BioGRID) [PMID 26777405, 29395067]; G3BP2 (BioGRID) [PMID 29395067]; GABARAP (IntAct) [PMID 20562859]; GATA4 (BioGRID) [PMID 35182466]; GIT1 (BioGRID) [PMID 35141227]; GLE1 (BioGRID) [PMID 29395067]; GRB10 (IntAct/BioGRID) [PMID 31980649]; GRSF1 (BioGRID) [PMID 29395067, 32877691]; GSPT1 (BioGRID) [PMID 35271311]; GSPT2 (BioGRID) [PMID 33961781]; GSTK1 (IntAct) [PMID 17353931]; GTPBP1 (BioGRID) [PMID 29395067]; HDAC6 (BioGRID) [PMID 35676659].
IGF2BP2 interacts with HECTD1 (BioGRID) [PMID 33711283]; HELZ (BioGRID) [PMID 29395067]; HEXIM1 (BioGRID) [PMID 29845934]; HNRNPA1 (BioGRID) [PMID 17643375, 25324306, 34079125]; HNRNPA2B1 (BioGRID) [PMID 29395067, 35271311]; HNRNPA3 (BioGRID) [PMID 29395067]; HNRNPAB (BioGRID) [PMID 29395067]; HNRNPC (BioGRID) [PMID 33961781]; HNRNPCL2 (BioGRID) [PMID 33961781]; HNRNPD (IntAct/BioGRID) [PMID 12674497]; HNRNPH1 (BioGRID) [PMID 35271311]; HNRNPL (BioGRID) [PMID 35271311]; HNRNPUL2 (BioGRID) [PMID 33961781]; HSCB (IntAct) [PMID 24606901]; HSPA1A (BioGRID) [PMID 32687490]; HSPA1B (BioGRID) [PMID 32687490]; HSPA7 (BioGRID) [PMID 32687490]; HSPA8 (BioGRID) [PMID 32687490]; IFI16 (BioGRID) [PMID 31665637]; IGF2BP1 (IntAct/BioGRID) [PMID 19029303, 26344197, 29395067, 35271311]; IGF2BP3 (BioGRID) [PMID 29395067, 33961781, 35031058]; ILF2 (IntAct) [PMID 23986595]; ILF3 (IntAct/BioGRID) [PMID 23986595, 35271311]; ITGA4 (BioGRID) [PMID 22623428]; JUN (IntAct) [PMID 25609649].
IGF2BP2 interacts with KIF14 (BioGRID) [PMID 31586073]; KIF1B (BioGRID) [PMID 29395067]; KIF20A (BioGRID) [PMID 31586073]; KIF23 (BioGRID) [PMID 31586073]; KLF4 (IntAct/BioGRID) [PMID 35140242]; KTI12 (BioGRID) [PMID 33417976]; LARP1 (IntAct) [PMID 23986595]; LARP1B (BioGRID) [PMID 29395067]; LARP4 (BioGRID) [PMID 29395067]; LARP4B (BioGRID) [PMID 29395067, 33961781]; LARP7 (BioGRID) [PMID 26725010, 29845934]; LRRK2 (IntAct) [PMID 31046837]; LSM12 (BioGRID) [PMID 29395067]; LSM14A (BioGRID) [PMID 29395067]; LSM14B (BioGRID) [PMID 29395067]; LYN (BioGRID) [PMID 34079125]; MAFB (BioGRID) [PMID 31822558]; MALAT1 (BioGRID) [PMID 28973437]; MAP7 (BioGRID) [PMID 33961781]; MAPK13 (IntAct) [PMID 19135240]; MCM2 (BioGRID) [PMID 25963833]; MCRIP1 (BioGRID) [PMID 29395067]; MCRIP2 (BioGRID) [PMID 29395067]; MEN1 (BioGRID) [PMID 35850772]; MEPCE (BioGRID) [PMID 17643375, 29845934].
IGF2BP2 interacts with METTL17 (BioGRID) [PMID 32877691]; MEX3A (BioGRID) [PMID 29395067]; MEX3B (BioGRID) [PMID 29395067]; MIR1-1 (BioGRID) [PMID 28431233]; MIR1-2 (BioGRID) [PMID 28431233]; MIR106A (BioGRID) [PMID 28431233]; MIR106B (BioGRID) [PMID 28431233]; MIR107 (BioGRID) [PMID 28431233]; MIR10B (BioGRID) [PMID 28431233]; MIR122 (BioGRID) [PMID 28431233]; MIR128-1 (BioGRID) [PMID 28431233]; MIR128-2 (BioGRID) [PMID 28431233]; MIR138-1 (BioGRID) [PMID 28431233]; MIR138-2 (BioGRID) [PMID 28431233]; MIR140 (BioGRID) [PMID 28431233]; MIR141 (BioGRID) [PMID 28431233]; MIR143 (BioGRID) [PMID 28431233]; MIR145 (BioGRID) [PMID 28431233]; MIR155 (BioGRID) [PMID 28431233]; MIR15A (BioGRID) [PMID 28431233]; MIR15B (BioGRID) [PMID 28431233]; MIR16-1 (BioGRID) [PMID 28431233]; MIR16-2 (BioGRID) [PMID 28431233]; MIR17 (BioGRID) [PMID 28431233]; MIR18A (BioGRID) [PMID 28431233].
IGF2BP2 interacts with MIR18B (BioGRID) [PMID 28431233]; MIR199A1 (BioGRID) [PMID 28431233]; MIR199A2 (BioGRID) [PMID 28431233]; MIR19A (BioGRID) [PMID 28431233]; MIR19B1 (BioGRID) [PMID 28431233]; MIR19B2 (BioGRID) [PMID 28431233]; MIR200A (BioGRID) [PMID 28431233]; MIR200B (BioGRID) [PMID 28431233]; MIR200C (BioGRID) [PMID 28431233]; MIR205 (BioGRID) [PMID 28431233]; MIR206 (BioGRID) [PMID 28431233]; MIR20B (BioGRID) [PMID 28431233]; MIR21 (BioGRID) [PMID 28431233]; MIR214 (BioGRID) [PMID 28431233]; MIR221 (BioGRID) [PMID 28431233]; MIR222 (BioGRID) [PMID 28431233]; MIR25 (BioGRID) [PMID 28431233]; MIR29A (BioGRID) [PMID 28431233]; MIR29B1 (BioGRID) [PMID 28431233]; MIR29B2 (BioGRID) [PMID 28431233]; MIR29C (BioGRID) [PMID 28431233]; MIR31 (BioGRID) [PMID 28431233]; MIR34A (BioGRID) [PMID 28431233]; MIR34B (BioGRID) [PMID 28431233]; MIR34C (BioGRID) [PMID 28431233].
IGF2BP2 interacts with MIR363 (BioGRID) [PMID 28431233]; MIR429 (BioGRID) [PMID 28431233]; MIR451A (BioGRID) [PMID 28431233]; MIR7-2 (BioGRID) [PMID 28431233]; MIR7-3 (BioGRID) [PMID 28431233]; MIR9-1 (BioGRID) [PMID 28431233]; MIR9-2 (BioGRID) [PMID 28431233]; MIR9-3 (BioGRID) [PMID 28431233]; MIR92A1 (BioGRID) [PMID 28431233]; MIR92A2 (BioGRID) [PMID 28431233]; MIR93 (BioGRID) [PMID 28431233]; MIR98 (BioGRID) [PMID 28431233]; MIRLET7A1 (BioGRID) [PMID 28431233]; MIRLET7A2 (BioGRID) [PMID 28431233]; MIRLET7A3 (BioGRID) [PMID 28431233]; MIRLET7B (BioGRID) [PMID 28431233]; MIRLET7C (BioGRID) [PMID 28431233]; MIRLET7D (BioGRID) [PMID 28431233]; MIRLET7E (BioGRID) [PMID 28431233]; MIRLET7F1 (BioGRID) [PMID 28431233]; MIRLET7F2 (BioGRID) [PMID 28431233]; MIRLET7G (BioGRID) [PMID 28431233]; MIRLET7I (BioGRID) [PMID 28431233]; MKRN1 (BioGRID) [PMID 31640799]; MKRN2 (BioGRID) [PMID 29395067].
IGF2BP2 interacts with MOV10 (BioGRID) [PMID 29395067]; MRPL4 (BioGRID) [PMID 29395067]; MRPL58 (IntAct/BioGRID) [PMID 20186120, 32877691]; MRPS14 (BioGRID) [PMID 29395067]; MRPS16 (BioGRID) [PMID 29395067]; MRPS18B (BioGRID) [PMID 29395067]; MRPS2 (BioGRID) [PMID 29395067]; MRPS22 (BioGRID) [PMID 29395067]; MRPS23 (BioGRID) [PMID 29395067]; MRPS26 (BioGRID) [PMID 29395067]; MRPS27 (BioGRID) [PMID 29395067]; MRPS31 (BioGRID) [PMID 29395067]; MRPS34 (BioGRID) [PMID 29395067, 33961781]; MRPS35 (BioGRID) [PMID 29395067]; MRPS5 (BioGRID) [PMID 29395067]; MRPS7 (BioGRID) [PMID 29395067]; MRPS9 (BioGRID) [PMID 29395067]; MTERF3 (BioGRID) [PMID 32877691]; MYC (IntAct/BioGRID) [PMID 17314511, 21150319, 29467282, 35013218]; MYCN (BioGRID) [PMID 35013218]; NAA40 (BioGRID) [PMID 33916271]; NAPA (IntAct) [PMID 28877994]; NAPG (IntAct) [PMID 28877994]; NBEAL2 (IntAct) [PMID 29187380]; NDN (IntAct/BioGRID) [PMID 32529326].
IGF2BP2 interacts with NLRP7 (BioGRID) [PMID 33838681]; NPM1 (BioGRID) [PMID 35271311]; NR2C2 (BioGRID) [PMID 30463901]; NUP42 (BioGRID) [PMID 29395067, 33961781]; OASL (IntAct/BioGRID) [PMID 30833792]; ODF2 (IntAct) [PMID 35709258]; OFD1 (IntAct/BioGRID) [PMID 26638075]; OGT (BioGRID) [PMID 32994395]; OTUD4 (BioGRID) [PMID 29395067]; PA2G4 (BioGRID) [PMID 15064750]; PABPC1 (BioGRID) [PMID 29395067]; PABPC4 (BioGRID) [PMID 29395067]; PABPC5 (BioGRID) [PMID 33961781]; PABPN1 (IntAct) [PMID 23986595]; PAIP1 (BioGRID) [PMID 33961781]; PARP12 (BioGRID) [PMID 29395067]; PATL1 (BioGRID) [PMID 29395067]; PCBP1 (BioGRID) [PMID 27684187, 29395067]; PCBP2 (BioGRID) [PMID 29395067]; PHB1 (BioGRID) [PMID 27025967]; PHGDH (IntAct) [PMID 28877994]; PHIP (BioGRID) [PMID 31753913]; PIM3 (IntAct/BioGRID) [PMID 32707033]; PINK1 (BioGRID) [PMID 31300519]; PITRM1 (BioGRID) [PMID 35831314].
IGF2BP2 interacts with PLEKHA4 (BioGRID) [PMID 31091453]; PLEKHA7 (IntAct) [PMID 28877994]; PLPP1 (BioGRID) [PMID 22939629]; POC5 (IntAct) [PMID 35709258]; PRC1 (BioGRID) [PMID 31586073]; PRKN (BioGRID) [PMID 35256949, 35509820]; PRMT1 (BioGRID) [PMID 29395067, 34728620]; PRR3 (BioGRID) [PMID 33961781]; PRRC2A (BioGRID) [PMID 29395067]; PRRC2B (BioGRID) [PMID 29395067]; PRRC2C (BioGRID) [PMID 29395067]; PTBP1 (BioGRID) [PMID 29395067]; PTBP3 (BioGRID) [PMID 29395067]; PTCD3 (BioGRID) [PMID 29395067]; PUF60 (IntAct/BioGRID) [PMID 17353931]; PUM1 (BioGRID) [PMID 29395067]; PUM2 (BioGRID) [PMID 29395067]; PURG (BioGRID) [PMID 33961781]; R3HDM1 (BioGRID) [PMID 29395067]; R3HDM2 (BioGRID) [PMID 29395067]; RAB5A (BioGRID) [PMID 22939629]; RAF1 (BioGRID) [PMID 36244648]; RALY (BioGRID) [PMID 33961781]; RARA (BioGRID) [PMID 35271311]; RAVER1 (BioGRID) [PMID 29395067].
IGF2BP2 interacts with RBM3 (IntAct/BioGRID) [PMID 26472337, 31484925]; RBM39 (BioGRID) [PMID 28302793]; RBM45 (IntAct/BioGRID) [PMID 26979993]; RBM47 (BioGRID) [PMID 29395067, 33961781]; RBMS1 (BioGRID) [PMID 29395067]; RBMS2 (BioGRID) [PMID 29395067, 33961781]; RC3H1 (BioGRID) [PMID 23663784, 29395067, 30209976]; RC3H2 (BioGRID) [PMID 23663784, 30209976]; RECQL4 (BioGRID) [PMID 29229926]; RIPK2 (IntAct/BioGRID) [PMID 32707033]; RNF4 (BioGRID) [PMID 29180619]; RO60 (BioGRID) [PMID 29395067]; RPN1 (IntAct) [PMID 28877994]; RPRD1B (IntAct) [PMID 28877994]; RPS20 (BioGRID) [PMID 34079125]; RPSA (IntAct) [PMID 28877994]; RRBP1 (IntAct) [PMID 28877994]; RRP1B (IntAct) [PMID 20926688]; RSPRY1 (IntAct) [PMID 28877994]; RYBP (IntAct) [PMID 34316702]; SAFB (IntAct) [PMID 28877994]; SAMD4B (BioGRID) [PMID 29395067]; SAV1 (IntAct/BioGRID) [PMID 24255178]; SDC4 (IntAct) [PMID 28877994]; SEC13 (IntAct) [PMID 28877994].
IGF2BP2 interacts with SEC23A (IntAct) [PMID 28877994]; SEC23B (IntAct) [PMID 28877994]; SEC24C (IntAct) [PMID 28877994]; SECISBP2 (BioGRID) [PMID 29395067]; SEH1L (IntAct) [PMID 28877994]; SEMA7A (IntAct) [PMID 28877994]; SEPHS1 (IntAct) [PMID 28877994]; SEPTIN2 (IntAct) [PMID 28877994]; SEPTIN7 (IntAct) [PMID 28877994]; SERBP1 (BioGRID) [PMID 34079125]; SERPINH1 (IntAct) [PMID 28877994]; SET (IntAct) [PMID 28877994]; SETD1A (IntAct) [PMID 28877994]; SF1 (IntAct) [PMID 28877994]; SFPQ (IntAct) [PMID 28877994]; SGF29 (IntAct) [PMID 28877994]; SGTA (IntAct) [PMID 28877994]; SH3GL1 (IntAct) [PMID 28877994]; SH3KBP1 (IntAct) [PMID 28877994]; SHKBP1 (IntAct) [PMID 28877994]; SIPA1L3 (IntAct) [PMID 28877994]; SIRT7 (BioGRID) [PMID 22586326]; SLBP (IntAct) [PMID 28877994]; SMG1 (BioGRID) [PMID 29395067]; SMG5 (BioGRID) [PMID 29395067].
IGF2BP2 interacts with SMG7 (BioGRID) [PMID 29395067]; SMN1 (IntAct) [PMID 28877994]; SMN2 (IntAct) [PMID 28877994]; SMTN (IntAct) [PMID 28877994]; SNRNP70 (IntAct/BioGRID) [PMID 28877994, 29802200]; SNW1 (IntAct) [PMID 28877994]; SNX9 (IntAct) [PMID 28877994]; SORBS1 (IntAct) [PMID 28877994]; SORBS2 (IntAct) [PMID 28877994]; SOX2 (BioGRID) [PMID 21280222]; SPINT1 (IntAct) [PMID 28877994]; SPTAN1 (IntAct) [PMID 28877994]; SPTBN1 (IntAct) [PMID 28877994]; SQSTM1 (IntAct) [PMID 28877994]; SRC (IntAct) [PMID 28877994]; SRRM2 (IntAct) [PMID 28877994]; SRRT (IntAct) [PMID 28877994]; SRSF3 (BioGRID) [PMID 33961781]; SSR1 (IntAct) [PMID 28877994]; STAU1 (BioGRID) [PMID 23125841, 29395067, 36232890]; STAU2 (BioGRID) [PMID 29395067]; STK38L (IntAct) [PMID 30108113]; STOML2 (IntAct) [PMID 28877994]; STON2 (IntAct) [PMID 28877994]; STRAP (BioGRID) [PMID 29395067].
IGF2BP2 interacts with SYNCRIP (BioGRID) [PMID 29395067]; TARDBP (IntAct/BioGRID) [PMID 20020773, 32814053]; TDRD3 (BioGRID) [PMID 29395067]; TDRD7 (BioGRID) [PMID 29395067]; TIAL1 (BioGRID) [PMID 29395067]; TIPARP (BioGRID) [PMID 35439318]; TNIP2 (BioGRID) [PMID 27609421]; TNRC6B (BioGRID) [PMID 29395067]; TOP3B (BioGRID) [PMID 29395067, 34709727]; TRIM25 (IntAct/BioGRID) [PMID 22810585, 29117863, 33436560]; TRIM28 (BioGRID) [PMID 29955894]; TRIM31 (BioGRID) [PMID 34650049]; TRIM50 (BioGRID) [PMID 28431233]; TRIM56 (BioGRID) [PMID 29395067]; TRIM67 (BioGRID) [PMID 36215168]; TRUB2 (BioGRID) [PMID 32877691]; TUT4 (BioGRID) [PMID 29395067]; UBAP2L (BioGRID) [PMID 29395067]; UFL1 (BioGRID) [PMID 32807901]; UNK (BioGRID) [PMID 29395067]; UPF1 (BioGRID) [PMID 29395067]; USP10 (BioGRID) [PMID 29395067, 32382008]; VCAM1 (IntAct) [PMID 22623428]; VIRMA (BioGRID) [PMID 29507755]; WDR5 (BioGRID) [PMID 33022573].
IGF2BP2 interacts with WWOX (BioGRID) [PMID 24550385]; WWP2 (BioGRID) [PMID 31048545, 35880837]; XRN1 (BioGRID) [PMID 29395067]; YBX1 (IntAct) [PMID 23986595, 25497084]; YBX2 (BioGRID) [PMID 33961781]; YTHDF1 (BioGRID) [PMID 29395067]; YTHDF2 (BioGRID) [PMID 29395067]; YTHDF3 (BioGRID) [PMID 29395067]; ZBTB18 (IntAct) [PMID 35800763]; ZC3H18 (BioGRID) [PMID 29298432]; ZC3H7A (BioGRID) [PMID 29395067, 30995489]; ZC3HAV1 (BioGRID) [PMID 29395067]; ZCCHC3 (BioGRID) [PMID 29395067]; ZFP36 (BioGRID) [PMID 29395067]; ZNF746 (BioGRID) [PMID 25315684]; ZRANB1 (BioGRID) [PMID 35944360].